Organism: Candida albicans SC5314
Source: Gene Ontology annotations
Aspect: biological process
Evidence codes: IMP mutant phenotype; ISS sequence or structural similarity

Genes annotated directly (3):
- FLC3 (Flc3p): acts upstream of or within, ISS PMID:16717099
- FLC2 (flavin adenine dinucleotide transporter): acts upstream of or within, ISS PMID:16717099
- FLC1 (putative flavin adenine dinucleotide transporter): acts upstream of or within, IMP PMID:16717099

Further genes annotated to more specific terms (4):
CSA2, FRP1, FRP2, ZCF20

GO term: heme transport
The directed movement of heme, any compound of iron complexed in a porphyrin (tetrapyrrole) ring, into, out of or within a cell, or between cells, by means of some agent such as a transporter or pore.
Identifier: GO:0015886
Synonyms: haem transport
Parent terms: is a nitrogen compound transport; is a iron coordination entity transport
Child terms with annotated genes: heme transmembrane transport (1); heme import into cell (3)
